Organism: Homo sapiens
Source: Harmonizome dataset JASPAR Predicted Human Transcription Factor Targets 2025
Set type: transcription factor
Association: target gene-transcription factor associations predicted using known transcription factor binding site motifs
Measurement: association by computational motif search

Genes (2500):
LMNB2, KRTAP5-11, ANKMY1, CERS1, H4C15, SEMA6B, DPEP3, KMT5B, EPB41L4B, RPL15, CHD6, PNCK, PLCXD1, FBN3, SHANK3, ZNF367, PEAK3, GRID1, CNKSR3, PANX2, FAM174C, B4GALNT4, WNT4, PRR20E, DOK7,
ADCY9, SCO2, TCF3, PRCD, ANKRD44, LRIG1, PRR18, PXDN, KCTD12, DNMT3A, MCTP1, PRICKLE1, SUMO2, SLC39A13-AS1, NLRP3, CORIN, SLC25A6, PIEZO1, ADCY8, GTPBP6, PMEPA1, KLHL21, BRD4, ENTREP2, CREBBP,
VEZF1, GRB10, BEX2, PPP3CA, CELSR3, POU3F1, NOL4L, MPC1, TMEM129, GRIK4, ADRA2C, REPS1, PPP1R9B, ZMYND19, H3C13, SLC43A2, NR3C2, TXNDC5, SDC3, SHANK2, MTCL2, PNMA3, ADAP1, NBPF10, ZNF329,
MTA3, ZCCHC24, PITX3, RPS6KA5, ARHGAP39, NFKBIA, FAM171A1, HNRNPC, KDELR2, LRRC75A, DIRAS1, RGS9BP, TMEM250, NTN4, AK8, PAXIP1, PPP2R3B, BEGAIN, NOTCH1, GPR153, RPH3AL, LGR4, ZBTB7A, RORA, CHKB,
MAP3K9, TNFRSF4, SEL1L3, LOC102724428, NCAPD3, NKX6-2, KPNA1, GPRIN1, ASPNAT, SFTPA2, NPTXR, KCNG3, ING3, MYO1E, UBL4A, MAP1LC3B, SYT7, WNT11, SLC35D3, EML5, DRC4, DIPK1B, FAM171A2, AGPAT3, MAFG,
FGFR1, DPEP2, ZFTA, ZNF787, HNRNPU, KCNQ2, TRPC3, TRPM4, GAS7, TTLL12, COL18A1, PLCB3, CCNI, MYCL, TSTD1, SLC9A3, FOXO6, SLC9D1, DDTL, ABCA2, PPP1R13B, NRCAM, SLC15A4, JAG2, ANKRD13B,
ADAM12, C1QTNF5, EPHA8, MRPL41, DCUN1D2, NOC4L, RNPC3, ATXN1, SLC25A2, EEA1, EMILIN3, TBCD, ITPK1, SLC25A23, UBE2Q1, NOTCH2NLB, ELF2, ABR, GAS1, ZNF598, NPW, HNRNPA2B1, RFPL3, FARP2, RBFOX3,
GSAP, CARS1, SACK1H, RBFA, FGFR3, ANKRD34B, CFAP99, TMEM132B, CRTAC1, KCNH8, PRKCA, ATP2B3, PUSL1, PDZD4, CD99, EZR, CD24, SLC75A1, EPHA6, CYB561, HS1BP3, TMEM150C, TMIE, KCNJ4, BEND7,
CEP72, DUSP7, MELTF, ANHX, PPP4R1, PKP3, SLC35B2, INPP5A, OBSCN, CHRM4, TCFL5, WASHC1, CYP27C1, WDSUB1, FGF3, MNX1, NRBP2, UNKL, SHOX, IFFO2, POLGARF, HTR1D, ARID4B, STKLD1, ASMTL,
PXMP2, SMIM1, MAN1A1, EFNA2, SHANK1, NRTN, ARHGEF3, PTBP3, AFAP1, TBC1D20, DAGLB, TOLLIP, ZNF236, TSNAXIP1, GAREM1, PDS5A, PLA2R1, NUP210, UBE2S, IRX2, LTBP3, HECW2, LPIN2, SLC4A11, WWC2,
RIPOR3, PHIP, ATP5PD, OTUD7A, RRBP1, TNNI3, CDH22, CACNA1H, USP12, TSEN34, DDX51, TEX28, TKTL1, CLTB, PRKCE, BRF1, JAZF1, H3C7, LRRC42, SPPL2A, AGPAT2, ZNF319, NR2F6, BRSK2, RNF39,
RAPGEF1, RADIL, GPC1, HYOU1, RAB6B, CBX6, CPNE7, DNMT1, S1PR2, DCAF5, AUTS2, PKD1, UBE2M, SS18L1, ARPC4-TTLL3, CCDC102A, GSTT2, FKBP8, ADI1, USP9Y, ZNF517, SPDYE10, METRNL, LAMA1, CSNK1G2,
TMTC4, MIA3, SOX7, SYDE2, TACR1, CAMTA2, SMAD9, POLRMT, TAF5L, PLEKHA7, C1QL2, VAV2, C1QL3, TLX2, ZNF511-PRAP1, VWCE, TCF20, KCNH2, KYAT1, KMT2A, ETF1, TCERG1L, IQSEC2, NCAPH2, PHPT1,
CXCL16, HCN4, CSK, UBE2N, TRPV4, SYT3, PITPNM2, CCDC88C, SPPL3, VMA12, CAMK1, ZNF777, USP48, CSNK2A2, DLGAP2, SLC5A8, GNG12, TMEM88, ZCCHC14, SSBP2, UBE2G1, DBNDD1, GNL1, CCDC85C, FOXA2,
TIRAP, TMEM65, LOC102724560, SH3BP1, EEIG1, AP3D1, LPAR1, SP3, PEAK1, SLC17A7, NGB, POLR1D, MACROD1, NR6A1, TXNRD2, RELN, CREB3L4, TSNARE1, SLC6A4, MBOAT2, TUBGCP2, GABBR2, GNG4, TBC1D10A, VOPP1,
ZDHHC11B, MEX3D, RNASET2, UNC13D, ADCY6, ABCC4, KIF3C, RCOR1, GOLGA8B, NCOA3, TTC28, LRP12, PURG, WRN, ALS2CL, SELENON, NKX3-2, CBLN1, RANBP10, SLC25A37, USP24, EHMT2, FOXD2, PARP3, CLIP1,
ASAP3, RNF212, NATD1, SOX11, NT5DC3, FMNL3, PRSS12, POLK, KLHL29, KCNG1, MSANTD3-TMEFF1, PDGFA, MRPL34, MAP7, PHACTR3, FOXQ1, ADAM23, SOWAHB, POGZ, ABCB10, TNFRSF14, SCUBE1, PLAGL1, B4GALT4, SIX5,
GALNTL6, ADIPOR1, TWIST1, PTBP1, GSC2, MMP28, SP7, KRTAP9-2, GGACT, KRTAP10-11, MAP3K15, SCAF1, LHX4, COL2A1, IFNGR2, SLC12A7, SCX, SLC4A7, BRD10, SLIT3, SCGB1C2, SEMA3B, FLRT1, KHSRP, USP6NL,
TNFRSF18, FBXL3, PNMA6E, BNC1, H2AZ1, ACO2, AKAP8, ARFRP1, CYRIA, RBM24, LONP1, TCEA2, SIAH2, STX1A, TLE5, RPS6KA3, TALDO1, LONRF1, NUTM2E, IFT25, PEMT, CBFA2T3, DYNLT2B, ASAP1, INS-IGF2,
INS, IRF2BPL, COA8, CERK, CREG2, ARHGAP32, ZNF511, FLT4, EPB41L3, NRXN2, AK3, ABLIM2, KCNH3, PARP12, NTAN1, AQP5, SRMS, NPIPA2, POTEF, SHC2, CCNE2, B3GAT1, CARD10, CORO2A, PARD3,
UBE2J2, INPP5E, ZNF395, L1CAM, ADSS1, AHDC1, SLC25A22, PIP5K1C, CDK2AP1, HDAC9, SMIM29, SLC12A4, GDF7, P2RX2, CHCHD7, ZNF16, CIAO3, CSTB, SH3PXD2B, TMC4, PRRT4, RHOC, FBXO36, ZBED1, DHRSX,
STK39, LSM14B, NUP153, WIZ, RTN1, POLDIP2, SH3BP4, PROC, KANSL1, STAT3, PIP4K2A, NMT2, TBC1D9B, SYNE3, TPPP, SALL3, DGKE, LKAAEAR1, NACC2, MAP2K2, LRRC4B, CDH2, STX2, CLCF1, STRN3,
LRP5, PLCD1, MUC5B, DALRD3, ZFTRAF1, CCDC194, CSGALNACT1, MAEL, PMF1-BGLAP, AK1, ROGDI, ARPIN-AP3S2, INSR, ADD2, MYORG, KLK6, POLE, ICA1, BMP8B, GNAQ, PRR36, ZNF496, CD63, CAMSAP1, SIM2,
SLC6A9, DENND1A, FCHSD2, MARCKSL1, CDAN1, PPHLN1, CRLF1, NHLRC1, TTC7B, PRDM12, GAMT, KCNQ3, MLEC, PIK3R5, CACNB1, NELFB, HACE1, UCKL1, DEXI, FBXL16, LRRC37A3, UXS1, SURF4, MADCAM1, LRP11,
MAFA, GPR108, MAPK8IP2, STUB1, AGRN, DPCD, HAAO, PRR5, SPTBN1, IMMP2L, SFMBT1, FOXO1, RASGEF1C, FSTL1, PKMYT1, CDC50B, EGFL7, ZFAND4, NBPF1, ZFPM1, OPRK1, MAP3K5, FNBP1, NANOS1, CHKA,
LMF1, APBB1, CEP43, FAM135B, RNF126, TENT5A, LTV1, CD8B, RICTOR, ZNF318, HDAC4, GNPDA1, CHSY1, PRPSAP1, ASPH, SHISA6, UBE2H, ADGRA1, BRD3, LARP4B, CERT1, LY6H, KCNK12, PHC2, KMT2B,
NOXO1, SYT15B, PDIA2, AMFR, PPM1G, SLC7A14, NIN, NRAS, MTRR, DUS1L, PTPN3, PALM2AKAP2, REXO1, ZNF605, CHFR, TMUB1, ERFE, SHROOM1, PKM, SNTA1, ANKRD27, GET4, KRTAP9-7, KRTAP9-9, EEF1D,
SLC7A1, FAM193A, DUSP13B, SIK3, TEX29, PABPC1, GINS4, SLCO5A1, METRN, ABHD15, DPY19L1, TMEM229A, SLC30A2, HELZ2, PGM2L1, TIMCC, SLC39A3, GRK1, ARL8A, SLCO4A1, GRPEL1, MAGOHB, RBFOX2, IFITM5, ZFR,
KCNMA1, CKB, KCTD1, TBC1D24, DUSP4, PPP1R14B, CD300C, ADAMTS8, ELAVL1, TMEM41B, SDF4, TMEM121B, MEAF6, SLC9A7, NFYB, BMPR2, HTR6, TEDC2, ZBTB46, VIPR2, RPS2, RALGDS, ZFYVE28, ANKRD11, NHSL3,
MYO5B, IRAK1, CXXC1, FLII, ZNF644, SAP130, ALK, RASGEF1B, PDLIM1, SLC26A5, PFN3, BEND3, KANK4, ACHE, FXR2, DSC3, DUSP8, MYBPC3, CDKN2D, IRX1, USP32, MAP4K3, CDK20, TGIF2-RAB5IF, ZBTB39,
RASGRP2, ANKRD28, MTCL1, TMEM271, WASF2, AIDA, CASP3, MAZ, RBBP7, PRDM10, LCORL, TP53I11, SYN3, ALPK3, SMG1, SFRP1, NXPH4, HOXA4, KLF16, FADS6, TELO2, UNC5A, CASTOR1, GINS1, ABHD12,
ZNF503, ADCY7, DOCK8, MMP11, TBC1D2B, SH2D7, DOCK6, CDK17, MCFD2, SDC1, DHTKD1, SORCS3, PIEZO2, RAB11FIP3, B4GALT6, RNF103-CHMP3, DPF3, PAQR7, SCRT1, JAK1, VPS9D1, TSEN54, EGR4, FBXL17, PLAG1,
RFNG, KDF1, GATA5, ADCY5, SLC24A4, PLPPR3, EEF1A2, SHE, IGFBP7, GFI1, PITPNA, DYRK3, CDK4, LTB4R, CIDEB, FGD1, GRIN2C, BCL3, PHETA1, TFAP2C, MED26, TFAP4, PRR5-ARHGAP8, KMT2C, ILDR2,
GSDME, IDUA, COL5A3, NMNAT3, RGPD8, INSYN2A, GATD1, GCNT4, CDKN1C, VSTM4, HECTD1, LRMDA, MTLN, LIN9, HDDC3, COX19, CCDC40, SLC35E1, SLC29A2, ADGRL1, CPSF1, PACS1, IGF1R, SCT, STRN4,
TMEM179B, GLIS1, NR0B1, ZNF316, PLXNB2, NDUFAB1, TBX6, PHKA2, MAP6, PBX2, PPIF, SULT4A1, TXNDC16, DESI2, ZNF32, IQANK1, KIF21A, KIF13A, LPCAT4, TYSND1, DOK4, ZNF593, ARHGEF40, RNF157, RAX2,
AIFM3, AFAP1L2, CUEDC1, CCND1, TSPAN7, DOP1B, SALL1, MAP3K10, DNM1, ZNF200, COPZ2, ANKRD33B, ACSS1, OLFM2, TESC, NPLOC4, PYGB, S1PR5, PARD6G, PYCR3, OTUD4, SCAF4, TMEM158, CNIH2, ISYNA1,
LRRC32, LMNA, MEX3A, LRRFIP1, FZD8, RRP9, ZNF707, CLSTN1, CCDC154, BCKDK, MRPL14, DECR2, IDI1, TMEM253, MLLT3, DACT2, LOXL4, ENTPD8, HOXD10, QTMAN, CDK9, CHST9, LRRC23, NPTX2, TUBB4A,
EBF3, HSBP1L1, CPNE2, SOHLH1, ZMYM2, GDPD5, CENPV, MKRN1, IDH2, POC1B-GALNT4, DNAJC27, IL15RA, FZD9, LAGE3, CTNNBIP1, KL, MAP6D1, TMEM238, MAD2L2, CUX1, RHOD, RHPN2, ELAVL3, LRRC34, LRRIQ4,
PATZ1, TMEM177, MYO9A, ARHGAP20, ST6GAL2, SMKR1, GALNT9, PRICKLE2, LYNX1-SLURP2, TBC1D10B, MYL11, CHTF18, PPP1R12C, PCDH1, GKN1, TCP10L, CTNND2, SPIDR, AURKAIP1, CHST14, SOCS1, GALNT10, DACT3, LINGO1, PRSS50,
CCNQ, TMEM161A, COX4I2, SCN5A, ATRNL1, YAF2, SPATA2, HSF1, CITED4, SNAPC4, TAMALIN, KCNQ4, PLXNA2, CDC42EP5, GRIK5, RPUSD1, MAPK12, GSG1L, COMMD3-BMI1, CTDSP2, BCR, SPI1, ADAMTS18, CAMK2G, RABL2A,
SOX8, TM9SF3, TOX2, ABCD1, CYTH3, NAPB, IZUMO4, SERPINB9, SLC22A6, MED15, LARP6, FIRRM, MAMDC4, SNED1, GFER, ASB6, MAPK11, KRTAP9-4, KRTAP9-1, KRTAP9-8, CABP2, TTLL11, VWA1, SMIM10L2B, B3GALT1,
TUBGCP5, SKI, BOLA2B, TARBP1, PRR12, SUSD2, LILRA6, HDGFL3, CENPM, SMIM45, RANBP1, GREP1, ING5, PTK7, OAT, DIPK1C, NKIRAS1, NR2C2, DYNLL1, NSMAF, WDR81, FANK1, DHX32, BAMBI, NKX2-4,
NPIPA6, PLEKHG4B, ARHGAP12, ELL, HACD2, TTC9B, PRSS8, WNT10A, CYREN, THAP8, SPG7, ZNF860, SYBU, SHFL, LAD1, MATCAP2, ST6GALNAC2, PLA2G7, UBALD1, AKAP17A, POU6F1, TSHZ3, GNG7, ARHGDIG, CCDC71,
C1QTNF12, KCTD7, TMEM54, VGLL3, EPB41L2, ANKS6, DGKI, ZNF792, MEGF8, TMEM229B, FIGNL2, MYO5A, GREB1L, PLPP1, ZNF704, BCL2, ABO, WNT6, TFPI2, REEP5, LMBR1, POGLUT3, SYNCRIP, TRAPPC14, DPYSL4,
TPGS1, SYNJ2, HRURF, CHRFAM7A, PRSS57, SLC2A4RG, CARD11, TTC7A, ZNF512B, NAT14, MICALL2, CAMKV, RANBP9, C1QL1, N4BP2, SSTR4, CACNA1G, DRD1, FBXO31, EZH2, TTC13, ARV1, INCA1, MRPS26, SZRD1,
ADGRB3, PWWP2B, ADA, SLC25A1, USP22, FOXI2, SLC39A7, HES6, TUBB2A, NYAP1, MBD1, SLC20A1, GAB2, RNF166, CTU2, SULT2B1, AUH, FOXL3, IGF2R, PURB, SH3KBP1, ARFGEF3, FBXL13, FSTL3, PSMA7,
CHCHD10, SEMA5A, BTBD1, FBXO30, INHBB, SLC49A3, CD58, PTK2, CABP1, MAFK, CSNK1D, KCNK9, DEGS2, GALK1, SBNO1, HTR7, UBXN6, ITPR2, GBX1, APCDD1L, PXDC1, CHPF, ZBTB12, EPHA2, PPP1CA,
RNF208, ZNF629, SORT1, MYO19, FLOT2, EBF4, ITGA5, IQSEC1, RRP1B, SETX, BIRC5, FECH, ITGA4, SEPHS1, CMTM4, PITX1, GSPT1, HID1, FXYD3, BMP2, RRAGD, RGPD6, E2F1, NUDT16L1, CCND2,
GPSM1, PSD2, SAMD10, BOLA3, KRT73, SLC16A5, ARHGAP17, MROH1, ZXDA, LLGL1, URB2, ADAMTS16, PANK1, GCH1, JOSD1, H2AZ2, PRPH2, HELZ, STRBP, ADRA1D, SLC25A21, AKT3, C2CD4C, PSMD12, YIF1A,
DDX28, COMMD7, CFAP46, CYP4V2, CACNA2D2, HSF5, ARL4C, PHF2, HACD1, SIGLEC9, TSPAN12, MRPL40, COPS7B, FGFR2, CHRND, TEX38, MINDY4, ELFN2, ETV3, TNFSF4, DIPK1A, MSI1, IGDCC3, CTXN1, P4HA3,
SLC41A2, UCMA, CFAP97, GOLM1, CBX2, ZNF703, ETV3L, GCSH, AMH, KDM5B, PTGES, FOXJ3, TENT4A, GSR, FAM78A, TEX22, CLPTM1L, FNIP2, LRIG3, SEPTIN1, PLPP2, FNDC11, ITGA8, LGI2, DHDDS,
TRMT61A, COA5, TRAM1, ULBP3, KLF10, HIBCH, PITPNM3, SPIRE1, USP49, ASPDH, JOSD2, SLC52A2, ABCC8, PLCH1, GOLGA8A, GPR161, TGFA, CASKIN1, MAT2A, COLGALT2, SERINC5, DLGAP3, OCA2, STAT5B, RCAN1,
XPO6, PPM1M, GALE, MCPH1, SLAIN2, PAIP1, SH3GL1, ACTL6B, RAB23, DYNC1LI2, TRIM3, ZMYM5, WDR37, SOX1, CDC42EP4, NLRP2B, NFATC2, FAM89A, LRRK1, SMURF1, RIMS2, SMAD2, CNN3, FBF1, BCL7C,
TERT, FBXL14, TMEM187, RNASEH1, FOSL1, STK24, JMJD8, WAS, CISH, B3GNT9, BAIAP2, CLPB, A4GALT, MYOG, TIGD5, BARX1, AJAP1, ZFR2, CTNNAL1, PRSS36, ANKRD16, HSPG2, BHLHE23, TOX3, TTLL9,
DUSP15, IRX3, KANK3, SNAP91, DCHS2, CKM, ATXN7L3, PTTG1IP, MRGBP, IGSF9B, DAPK3, PTGES2, INSYN1, LYPLA1, TTYH2, ELOVL7, RUNX1T1, DGCR8, PSME4, ACYP2, MERTK, BRD1, CPEB2, DYRK1B, SERTAD1,
POFUT2, PER3, ULK2, BACE1, DONSON, ATP5F1D, PLEKHG2, ULK3, SIGLEC7, PIANP, CD151, TRPM3, IL17REL, SORL1, HOXD8, ALX3, SOX18, ATP7B, ATG4B, THAP4, ADGRA3, FAM131C, IL18BP, NONO, RRS1,
DAXX, TIPE1, CYBC1, BTBD9, LY75-CD302, SHISA8, PHF21B, PDXK, NSD3, ABI1, NRG3, PBX3, XPO4, NETO2, ARHGAP21, RAB22A, SAPCD2, RNF217, ZDHHC18, PTX4, KLF15, PTH2, ADAMTSL5, KCNA7, ERICH1,
CMIP, MN1, HAUS7, EGLN3, SLC27A6, CHORDC1, PRDX5, RIN1, HNF1A, ZFP92, CERS3, GUSB, DENND4B, NUTF2, FXYD7, FBRSL1, PACSIN2, PIGW, DENND2D, PGBD5, LATS2, PIP4K2B, ZNF652, DOCK10, KCNA3,
CARD16, SRRM2, CDPF1, RPL28, LMF2, NCKIPSD, TVP23C-CDRT4, ZNF438, TRIM7, ADGRG6, PTCH1, IL6ST-DT, FAM20C, MAP4, ORAI3, PYCARD, CADPS, WNT7B, GDNF, VPS26C, RNASE12, CABLES2, MIEN1, PUDP, BCORL1,
TGFBRAP1, ATP6V0C, UPP2, TMEM11, ORMDL1, PRELID1, RAB24, IGF2BP1, INTS12, FAM219B, GRAMD2A, MED13L, KIF2A, KIAA0930, MISP, LIF, CRIP3, SCYL3, CRIP2, PCNX4, PNMA1, GNA13, CDHR1, MCUR1, GADD45B,
ATP9A, CYBA, STRADA, USF2, SFRP5, VDAC1, IL3RA, LYNX1, FYN, ZNF775, FXYD2, NBPF20, RGS10, IRS2, CNTN4, CPNE1, EID2, LGI3, SFTPC, RPL7, FOXK1, REL, B3GAT2, ZBTB7C, BCL6B,
B4GALT1, NBPF15, BEND6, SPNS1, ANPEP, SAMHD1, TMBIM6, UQCC5, NFATC1, CCZ1B, TRIM6-TRIM34, PYDC1, HACL2, CYTH1, DYNLT3, MMS19, CASZ1, LZTS1, RCC2, SH2D6, EPHB4, KLF13, OTOA, WDR47, POLM,
PLEKHD1, NRROS, TNNI2, RSPO3, EMC6, TAX1BP3, TRAM2, NPC1, PPP2R2D, SLC2A13, MOB3B, FAM241B, MKNK2, ABHD14A-ACY1, SLC12A8, DNAJC14, FGF22, WDR97, RNF216, LTC4S, RHBDL3, UBTD1, KIAA1191, CNIH3, KRTAP9-3,
BCL11B, ODAD2, PRDM15, NPBWR2, SLC60A1, FRMPD1, TAF10, TMEM86B, RSKR, CAPRIN2, GPT, PROM1, HSPA12A, DOCK9, KRTAP9-6, ARL5A, WDR1, TMEM47, SCN1B, CTDP1, LPAR2, TMEM135, PDF, L3MBTL4, KLHL5,
WDR62, CENPVL2, SH3PXD2A, CHN1, PAWR, TMEM52, PFN1, COXFA4L2, HS6ST1, GIPC3, MYBPC2, MMP1, CACNG7, ALG12, KRT9, MUC6, PLEKHH1, MEMO1, PPFIA2, ANO1, HEG1, PPM1F, PHYKPL, TADA3, NUBP2,
XYLT1, CRELD2, IQGAP2, SACK1C, PCBD2, SSH3, TRMT2A, RND2, VAT1, QPRT, ACSL1, DTYMK, TIMP2, CAVIN3, ZNF385B, DNPEP, CLCN7, SHB, ZFAT, TMEM170A, IL12RB1, DRD4, TAFA5, NAA50, ATP6V1A,
SAP25, AP3M2, ANK3, SLC7A4, LMX1B, ASAP2, PDE7A, DLEU7, TLE2, NDUFB10, CEBPE, GRIK3, MOGS, TMEM215, NGF, KRT18, SUPT4H1, WASL, NHSL1, SAMD11, BAG1, HCN1, CPT1C, GGNBP2, RAB25,
SLC16A14, TAS1R3, METTL26, EPN1, ALDH3A1, HECTD4, NKAIN1, TCF24, CGREF1, RABEP1, SLC18A2, ROPN1B, ICMT, R3HDM4, THAP12, GVQW3, GRK5, CCDC69, GPR20, TRAPPC9, MPP3, TWF2, R3HDM2, FAT3, COL13A1,
IRF3, SERPINE2, CXCR3, CDON, SEC22C, IMPDH1, MORN4, CIAO1, WDR38, GTPBP10, ITGB3BP, NARS2, FBXO32, PYCR1, TMEM178B, IL11, GP1BB, PIKFYVE, USF3, LIN7A, FAM47E-STBD1, LEMD2, FSTL4, CHST8, CHIT1,
SFR1, H6PD, PDE1C, TXNL4A, SOWAHC, YTHDF1, SPIB, TMPPE, GLB1, TMEM132D, PGM3, YRDC, NAALADL1, ATL2, NUDT18, SP5, FAHD1, SLC25A25, KIAA0319, LUC7L, LRFN1, PGP, DNMT3L, TP53BP2, SOBP,
COPS9, EIF4E2, TGFB1, SYT6, EHD1, WEE2, DENND11, TCIRG1, PSMB10, NKAIN3, GLP1R, TOM1L2, DRC3, ADAM17, SUSD3, LRRC27, MYOCD, CENPB, CHML, DDHD1, TMEM98, ARTN, TSPYL5, KCNK5, EEF1AKMT2,
PTF1A, DLX6, UNC13A, FBXW7, PPP1R3B, LLGL2, FBN1, CYP4F2, GPR39, FBXO42, NT5DC1, TDRD10, ARHGAP23, ACOX2, KPNA4, WBP1, RFX2, FERMT1, MEX3B, CTAG2, BEND4, CIMAP1D, SNX33, DEPDC1B, PIK3R3,
FUS, RBM15, TMEM35B, LBX1, SYNJ1, ADAMTS17, ZBTB24, GSE1, LPCAT1, RELA, PPP1R1A, FBXO41, CTAG1A, TNFRSF25, CELF5, RAB35, ZDHHC20, RETREG3, IFNL4, NKAIN4, ARFGAP1, WDR27, FNDC10, DNAAF9, QRFP,
NCS1, AAGAB, DHX36, ANXA11, PDHB, RGS19, OPRL1, SGSH, PELI1, CXCL12, HNRNPD, PCSK7, SLC6A3, TAGLN2, MAGI3, POLR3E, SKIL, KCNE3, UNC50, KCNS2, SH3RF1, CEP104, KIF5B, CDC42BPG, GAB3,
PRXL2B, IPPK, EMD, FRAT2, UBE2O, AANAT, TRIM47, ECI1, PRICKLE3, MFNG, CLSPN, MAP3K12, HMG20A, FEM1C, MOGAT3, NDUFA10, C2CD2, FAM246A, PPM1L, ZBTB18, ITGB1BP1, TLE4, CASKIN2, ZBED4, DBX2,
ZBTB2, PIGZ, PLSCR4, FAM236C, SPATA17, ARHGAP35, ABCA3, ELL2, FAM181B, SAMD5, PCDHA4, MFSD6L, VPS13C, HSF4, DZIP1L, TMEM59L, PANO1, PDE4A, TLN1, SYCP2, ZNF653, PODXL2, B4GAT1, RELL1, DDX54,
TRIP10, S100A6, DOCK3, LYSMD4, MTA2, NRG2, SLC22A23, ICA1L, WDFY3, RNF130, STAU2, PRKCSH, CLEC18A, TRABD, ALDH2, MLYCD, ASTN2, TIGD2, DPAGT1, ATP2A1, ACE, WIF1, NEDD4, PSMG2, PHF23,
CBX4, GLYAT, METAP1, PRKCZ, RAB6A, AQP11, PUM1, RPL22, LHFPL3, AGTPBP1, TOP2B, EFR3B, DDN, DHH, HCFC1, FOXO3, MCM7, PLXDC2, GPR135, TMEM170B, F8A3, FSCN1, ANKRD63, LMTK1, DCBLD2,
EXPH5, RFLNA, SDK1, GOLT1A, FGD5, SH3RF3, NHERF1, CYFIP1, ADAMTS20, H2AX, RRM2B, DOCK11, GMFG, PIM3, CLPX, NOXA1, SLC49A4, TEAD4, PPM1H, FAXC, RBM47, WAPL, ZPBP2, HEYL, SLC15A1,
FZD7, LRP8, MAN2C1, KIF21B, B4GALT2, PPP1CC, SERTAD3, MTMR9, RAB40B, PIK3CB, G0S2, CCT6B, KCNB2, BCL2L1, CD7, ALKAL2, E2F8, DPYSL3, FBH1, TAOK3, DOK3, CDKN2A, TMEM200B, COL25A1, HCRTR1,
ANOS1, TMEM97, PLEKHA2, NALF1, CYB5R3, CNOT1, RYR2, C1QL4, NPHP3, MRPL30, ZSWIM3, SOX21, MAGEA9B, SPTLC2, EIF1, TPST1, CDYL2, KLHDC7A, MARCHF8, EPOP, KIF26B, ENTPD6, KANK2, CCDC158, ITSN2,
ALYREF, MYO10, TRAPPC11, RWDD4, PTAR1, ABL2, PTPN9, DTNB, DMXL2, PHLDA1, PRTFDC1, ARHGEF39, BRICD5, FLOT1, WTIP, GJD2, PIGP, KCNH4, KIAA2013, GSK3A, CEND1, EFCAB14, IL21R, PTPRN2, CTAG1B,
NUMA1, GRIN2A, MTMR10, SMAGP, EGR1, MYO6, FDFT1, INPP4B, ZIM2, PEG3, BTG3, VPS26B, NOMO2, SLC35D2, KDM6A, SEPTIN6, GAS2L2, RASGRF1, EP300, TRIM52, DOCK2, SSX2IP, PDZD2, GRHL1, FOXL2,
SEC14L3, RAB3B, NCOA5, SMIM32, AK7, KY, ARID3A, SYNGR1, PLD2, CAPN5, RHBDF1, HMGN1, LGALS12, LRRC41, OVCA2, APOB, DOT1L, LZTR1, CHTF8, DERPC, GJA4, GFY, SUSD1, NKAIN2, CDCA8,
AIRIM, PPDPF, GUCY1A2, TMEM82, GGPS1, TPSD1, DDRGK1, NFX1, MCOLN3, SPOP, ZNF436, DAND5, ZFAND5, ZNF746, SRPK3, OAZ2, IWS1, PBRM1, QRICH1, CNRIP1, CCDC169-SOHLH2, SLC66A2, TRIO, SOCS6, LY6D,
STN1, CD248, RYK, XPO1, ENO1, CYB5A, TSR3, PAG1, GNPTG, PCGF3, STON1-GTF2A1L, WNT7A, GDI1, ABCB9, PLD6, LRATD1, MCRIP1, DOK2, FANCA, PPM1K, MASP2, BCL7B, TET3, ZDHHC17, LONRF2,
HAGH, TFEB, TRAPPC10, ADM5, LY6L, DIDO1, RIMS4, LBHD2, USP9X, TMEM114, SEPTIN11, LYPD2, KANSL1L, CDK5R2, GNG13, UACA, UBAC1, JMJD4, CCDC9B, KCNIP2, CKAP2L, MZT2A, HS3ST5, IKZF4, MYCBPAP,
JADE1, RGS17, TRABD2B, TUSC1, ACOT12, DOLPP1, FBXO44, MLXIPL, GPR3, CTDSPL, ARAP3, FAM20A, ALDH7A1, CCDC57, ARL10, CEBPD, PPAN-P2RY11, ZHX3, DPY19L2, MTSS2, RBM38, IPO7, ADM2, ATP5F1E, AXIN1,
SLC41A1, OGA, CCDC187, ITPKC, DUOXA1, PDZD8, DUT-AS1, KCTD11, DST, SRF, PPP1R7, STK10, MACO1, PGF, TMEM200C, UBQLN4, KCNH1, DNAH5, RNF227, PITPNM1, POLR3C, RNF115, CMC4, KHK, NEFH,
VASN, IDH3G, ERO1A, AP1S3, LMBR1L, EFNB2, ZNF853, MBOAT7, ARHGAP9, FGF18, OGFRL1, BACH2, PLA2G3, CEP131, STK4, ANKRD60, MUC16, SPTBN2, RNF224, CCDC78, HBA1, HBA2, SNRPD3, GUCD1, GPNMB,
ZNF256, TARS3, RGS7, TMED4, IFT46, ZNF428, TMEM243, IGF2, EPPK1, PTPN21, AGO2, LEF1, PIGX, SRL, GGN, RPL17-C18orf32, BOP1, SORCS2, NBPF11, PPP6C, ZMYM3, POTEB3, CRAMP1, GJA3, MYO1D,
FBXL6, APOLD1, IGSF3, PCID2, MEGF9, TPTEP2-CSNK1E, ATP6V1E2, RANGAP1, AHNAK2, SNX5, RMDN3, ITGA9, FAM9A, RTN4RL1, ANXA4, CLASP1, CHAMP1, TCEA1, PFKFB3, BCAR3, METTL27, RPN1, MYLK, SF3A2, PPP1R3G,
TSPY10, BMP2K, ZNF529, LHX3, RSBN1, NEUROG3, CDC34, FRMD3, WNT3A, MYZAP, CRTC3, TTL, AMOTL2, RNF122, CRLS1, KIF13B, RBM14-RBM4, RASGEF1A, ARID3B, BTC, SHISAL2A, KRTAP10-4, CHST6, USH1G, EFNA4,
EFNA4-EFNA3, SEPSECS, CCDC92B, PLEKHJ1, SMIM41, MANSC1, FOXP1, CCNI2, RHBG, SPSB3, CHST15, IL16, GTF2IRD2B, SLC26A1, PARP6, PEX10, RAB3IP, ZSCAN1, IRS1, ZNF362, EMC3, BRD9, TRIP13, MRPL38, ZC3H3,
MRPS2, NUP50, RBM48, HPCAL4, GPC4, KRTAP4-9, AMZ1, OVOL3, LDB2, SAMD4A, PNMA6A, PPP1R18, VWF, ZNF808, COL9A3, STX6, GZF1, ECPAS, TLE6, ZNF14, EVA1B, NR4A2, PRSS22, RPS17, NIT1,
PFDN2, DPF1, GLB1L2, TMEM255A, NOP53, TMEM131, TAC3, PPP6R1, LGALS1, BMP7, ZC3H18, DNASE2, KNDC1, PPP1R3C, PAQR5, DCHS1, METTL24, MYOD1, CD80, KRT78, ASB1, TRIP6, FOXA3, PCGF1, CACNG8,
QSER1, TM9SF1, DNAJC21, UFSP1, GUCA2A, EML2, SOS2, RAMP3, EIF4EBP1, EIF4G3, KCP, ENOX1, PARP2, ABTB2, PRDM4, ATP13A2, RAD21L1, HOXA7, SSH1, GOLGA8M, PCDH10, LAMA5, NOTUM, GOPC, BAG5,
LPCAT3, TKT, HOXA13, GATAD2A, STAT5A, TTC39A, TPRG1L, OAF, PFKFB4, SLCO3A1, WASF3, ST8SIA6, ZFAND2A, MMACHC, IGLL5, MAPK9, KCNG2, NADK2, ADCY2, RAB1B, NBPF14, ZNRD2, IRGM, DUSP5, IL1RN,
BCL11A, RASEF, RMC1, LSM11, TMED7-TICAM2, CPAMD8, NT5C3A, NUP62, TRPM5, KCNQ1, STK38, SVIL, WDR18, COX7A1, GNGT1, EXT1, ANLN, DSCAM, BEAN1, ASPG, EXOSC6, EEFSEC, OXTR, MYO5C, HECTD3,
SAXO3, FA2H, FHIP2A, NR2C1, CX3CL1, WDR59, CPT1A, ELOB, NOP14, GRK4, PCNT, OBSL1, PCIF1, PKNOX1, RRAS, CIDEA, LRP3, UCN, RSPH3, ABRAXAS2, N4BP2L1, CACNB2, STPG3, STXBP6, TCP11L1

Set: ZIC1
Zic family member 1. This gene encodes a member of the ZIC family of C2H2-type zinc finger proteins. Members of this family are important during development. Aberrant expression of this gene is seen in medulloblastoma, a childhood brain tumor. This gene is closely linked to the gene encoding zinc finger protein of the cerebellum 4, a related family member on chromosome 3. This gene encodes a transcription factor that can bind and transactivate the apolipoprotein E gene. [provided by RefSeq, Jul 2008] (NCBI Entrez Gene Database, 7545)
Link: https://ncbi.nlm.nih.gov/gene/7545
